# Lung - NK-cells (Lung) (cell type enriched in tissue)

Organism: Homo sapiens
Source: Human Protein Atlas

Genes (48):
ARHGAP9, C5orf58, CD244, CD247, CD300LB, CD7, CEACAM3, DGKK, EOMES, FCRL3, FGFBP2, GBP1, GNLY, GZMB, HCAR3, HLA-F, KIR2DL1, KIR2DL3, KIR2DL4, KIR2DS4, KIR3DL1, KIR3DL2, KLRB1, KLRD1, KLRF1,
KRT72, KRT73, LIM2, MX2, MYBL1, NCR1, NKG7, NOD2, PRF1, PTGDR, PTPRC, PYHIN1, RASSF5, S1PR5, SH2D1B, SH2D2A, SLA2, TKTL1, TMEM71, TRDC, TRGC1, TRGV9, TXK
